autosomal recessive nonsyndromic deafness 15
Homo sapiens, Alliance of Genome Resources disease annotations

An autosomal recessive nonsyndromic deafness that has material basis in mutation in the GIPC3 gene on chromosome 19p13.

Identifier: DOID:0110470
Synonyms: autosomal recessive deafness 15; autosomal recessive deafness 72; autosomal recessive deafness 95; AUTOSOMAL RECESSIVE NONSYNDROMIC HEARING LOSS 15; DFMB15; DFNB15
Parent terms: is a autosomal recessive nonsyndromic deafness
Evidence codes: IAGP association of genotype and phenotype

Associated genes (1):
- GIPC3 (GIPC PDZ domain containing family member 3): implicated, IAGP
